Organism: Homo sapiens
Source: Enrichr library TRANSFAC and JASPAR PWMs
Set type: genes with a predicted binding motif of a transcription factor near the promoter
Resource: http://jaspar.genereg.net/html/DOWNLOAD/

Genes (492):
SEPTIN4, BMX, ZNF623, ID2, GAS6, PLEKHB1, SPRY3, AGRP, UROS, ENPP6, BNIP3L, UPK1B, ESM1, MAEL, KDM3A, ZMIZ2, CLEC3B, RER1, ARHGEF5, CFAP43, ZMYND12, SULF2, BAG3, OGA, NEDD4L,
ABCB9, SLC29A4, AIPL1, C15orf62, PHF21B, CCDC159, PTGDS, HDAC7, JPH4, RXRG, BBS2, UNC50, PABIR2, AOC3, ARPC3, ACVR2B, KCNJ10, NAGLU, MAPK14, ELFN1, STAG2, RANBP1, HNRNPH3, DBI, NELFB,
GHRHR, CACNB2, TADA2B, ADARB2, IL13RA1, G0S2, ANXA6, CCNG1, PARP9, PIGR, CMKLR1, SLC12A8, COL25A1, COL12A1, SMIM8, PRRT2, CERS6, PLCZ1, BTD, WFS1, RSPO3, MS4A4A, MEPCE, HEXA, ANGPT4,
DNMT3B, WNT7B, RBM39, GABRB1, CEP250, MEOX1, IL1R1, BCAT1, ADHFE1, MYPOP, UBE2T, LASP1, DCTD, MYO18B, C11orf86, PIAS2, DCTN1, SLMAP, SETX, PLXND1, PXK, SPEG, SOCS3, CHN2, CMBL,
CENPA, FHIP1B, PGBD5, ZRSR2, SCNN1B, AMOT, IDH3G, SCRIB, PLPPR1, PNMT, SENP3, ARHGEF3, CPSF4, RIN3, SYNPR, GABRR1, SNAP25, CYSLTR1, NANOS3, FADS2, ZNF512B, OAZ1, AKAP19, POMZP3, TMEM132E,
TEX12, RAB5C, RBM38, C18orf63, NOTO, UACA, PTPN6, HDC, BRD2, BIRC7, HHIPL2, CELA1, C6orf47, PPP1R11, TPMT, AMOTL1, RSPH6A, ZNF354C, GNL3, GPR108, PLXNA3, KRT81, DDR1, ADNP2, DSTN,
PDE4D, TNFSF11, WDR81, NHERF1, ADAMTS6, LYG1, SPTB, PON2, ICA1, NPHS1, SPIN3, PAGR1, TTC31, SH3KBP1, STXBP5, LRFN2, ALDH2, HCN2, IVD, ARHGEF35, STAG1, CRTC2, DENR, TRIP10, THY1,
PCDH20, LDHA, LRRC10B, CYB5R1, JRK, MYO5B, CRHBP, PNPLA6, TPPP3, APOC2, COL4A6, CRYBB1, IPMK, XPA, ENTPD3, RASGRF1, TSC22D1, COL26A1, NOP10, GARIN4, PNN, NTRK3, NARS2, PNRC2, TBCA,
MMP27, PMF1-BGLAP, XPNPEP2, JADE2, DUSP9, CRX, CYB5R2, FXYD5, HIVEP3, CTXN1, POLR3GL, EPC2, KRTAP7-1, CST3, MAST4, SYN2, RNFT2, NEFH, PPCS, WWP2, IDS, SLC46A2, ZNF432, OASL, ADCY9,
EPS8L3, ERMAP, PLEKHG6, TIFA, IPCEF1, TMEM164, XRCC1, SLC30A5, FAM24B, SMOX, STON1, SPMIP5, TBC1D22B, TUB, LRP12, GAR1, RUNX2, PSIP1, SACK1A, MELTF, CD59, NPDC1, CREB3L3, SAA1, ARMCX3,
TM4SF1, ABLIM1, CLSTN1, CUEDC2, C1RL, P2RY14, MAT2B, ZNF804A, C8A, PPP2R2B, POU5F1, TMCO5A, OXCT2, USP44, ZNF350, RNF213, CSF2RA, GSTT1, IL23R, RAP1GAP, CLIC5, EIF5A, GDPD3, DIP2A, POU1F1,
ANKH, MEA1, INPP1, YAP1, ACAN, HAUS7, TRPV5, MECOM, FOLR2, MYL12A, CSRP2, TNFRSF8, TREML4, SLC66A1LP, SETD1B, SLC35G1, MATN4, CHMP6, SAPCD2, LAMA4, HBG2, PIK3R6, FAM135A, BYSL, FAM20A,
GNL2, GAD1, CAMK2A, TSPAN5, TXNRD3, SLC35A2, ACTMAP, LRPAP1, FRMD5, AMY2B, ZEB1, ANO7, IL22RA1, REPIN1, MIPEP, SHD, ZNF71, SAMD13, ESRRG, GMFG, SSH3, ST6GALNAC2, TRIM10, DHX8, CSNK1A1,
ARHGEF1, AVPR1B, SLC9D1, ACOT7, FBXL19, CDH11, TCEAL2, KDM8, ARHGAP45, POFUT1, SORL1, TSTD1, AQP8, PRTFDC1, KIAA1614, MPPED2, DDX6, ABCB6, CMTM3, TMEM242, INSYN1, TPM3, PLCB2, TTPA, NHLRC4,
ITGAX, NCKAP5L, GPR34, EIF2AK4, HEY1, RARG, TRIP13, PPP3R1, SIX1, ACTL6A, EGFLAM, COL4A2, MRPS22, NTF4, NPC1L1, PMF1, ZNF462, MYC, ZNHIT1, OR52I2, KRTAP17-1, LHX9, PLSCR4, SPRY1, LRRC19,
ZNF714, PARS2, KLHL27, MRPS10, ALDOA, PDCD1, FCER1G, PPIL1, CNTD1, ZNF414, C22orf42, PHLDB1, SHISA9, ARC, IL6R, TFAP2E, LNX1, DHX33, PLCL2, PI4K2A, DHX29, RHBDL3, LOXHD1, GAD2, SYDE2,
USP27X, TMEM129, KCNQ1, TRIM4, NEBL, CASTOR1, EIF3H, PAQR5, SLC10A6, MAX, GPR160, LOC390940, HMG20B, CDK5RAP3, SAMD9, NKX2-1, DAPK1, KCNB1, UBA3, SLC25A47, CHRNA2, TRIM49D2, RBM24, RPL10L, TMEM31,
RAB37, NAV2, POMP, CA14, CREBRF, CYSTM1, SESN1, CMIP, PTK6, PHKB, ZFYVE27, LRRC27, PLXDC1, GAL3ST2, CNTN2, ZSCAN31, DTX2, SLC39A4, PSMC5, HEPACAM2, CLDN8, WDR38, PRICKLE2, ORMDL1, SLC25A4,
FBXO40, SLC35D4, TTYH2, SLC26A8, CISH, PAX2, SLC22A20P, CAMSAP2, MYH7, CD177, KRT78, NHEJ1, LIMS1, CD3E, TMEM127, DDR2, INTS3, COLQ, SYNE2, PCDH19, FBXO25, ATN1, FAM170B, SLC4A5, TRIM29,
MLF1, PAG1, GNAT1, PPT1, CGGBP1, METTL18, PRR34, ITPR2, TMEM40, RIBC1, TEX13A, FCGR3A, YIPF6, LGI2, CETN1, SRD5A2, SPATC1

Set: PURA (human)
